Organism: Homo sapiens
Source: Enrichr library Rummagene transcription factors
Set type: gene sets mined from supplementary tables of open-access papers
Resource: https://rummagene.com/

Genes (16):
CRX, DBP, EBF1, ETS1, IRF1, IRF8, LEF1, MAFA, NFATC1, NKX3-1, PDX1, SF1, SPIB, STAT3, TEAD1, YY1

Gene set: PMC9928866-Table1.DOCX-13-NR0B1 NR0B1
Study: PMC9928866
